# ATPase-coupled polar amino acid-transporter activity

Organism: Escherichia coli K-12
Source: Gene Ontology annotations
Aspect: molecular function
Evidence codes: IEA electronic annotation; ISM sequence model; ISS sequence or structural similarity; NAS non-traceable author statement; RCA reviewed computational analysis

Enables the transfer of a solute or solutes from one side of a membrane to the other according to the reaction: ATP + H2O + polar amino acid(out) = ADP + phosphate + polar amino acid(in).

Genes annotated directly (4):
- artP (L-arginine ABC transporter ATP binding subunit): enables, IEA; ISM PMID:8801422
- gltL (glutamate/aspartate ABC transporter ATP binding subunit): enables, IEA
- hisP (lysine/arginine/ornithine ABC transporter/histidine ABC transporter, ATP binding subunit): enables, IEA; ISS
- tcyN (cystine ABC transporter ATP binding subunit): enables, RCA PMID:11421275

Complexes and other annotated entities (5):
- Polar amino acid ABC transporter complex: enables, NAS PMID:8801422
- Glutamate/aspartate ABC transporter complex: enables, NAS PMID:336628
- Histidine ABC transporter complex: enables, NAS PMID:8995374
- Arginine ABC transporter complex, artI variant: enables, NAS PMID:8801422
- Arginine ABC transporter complex, artJ variant: enables, NAS PMID:8801422

Identifier: GO:0015426
Synonyms: ATP-dependent polar amino acid-transporter activity; polar amino acid uptake transporter activity; polar amino acid-importing ATPase activity; polar-amino acid-importing ATPase activity; polar-amino acid-transporting ATPase activity
Parent terms: is a ABC-type amino acid transporter activity
Child terms with annotated genes: ATPase-coupled L-glutamate tranmembrane transporter activity (1)
